# increased adrenal gland zona fasciculata size

Organism: Mus musculus
Source: Mouse Genome Informatics, Mammalian Phenotype annotations of single-gene genotypes

increase in the size of the wide middle zone of the adrenal cortex that produces cortisol

Genes whose perturbation gives this phenotype (3):
- Cyp11b1 (cytochrome P450, family 11, subfamily b, polypeptide 1): Cyp11b1<tm1Chjk>/Cyp11b1<tm1Chjk> PMID:19029289
- Nr3c1 (nuclear receptor subfamily 3, group C, member 1): Nr3c1<tm1Gsc>/Nr3c1<tm1Gsc> PMID:7628695
- Ntrk2 (neurotrophic tyrosine kinase, receptor, type 2): Ntrk2<tm1Mini>/Ntrk2<+> PMID:24619096

Identifier: MP:0014286
Synonyms: enlarged adrenal gland zona fasciculata area; expanded adrenal gland zona fasciculata
Parent terms: is a abnormal adrenal gland zona fasciculata size
